Disease: Dystonia
Organism: Homo sapiens
Source: DisGeNET, all sources
Class: Sign or Symptom
UMLS: C0013421

Score 0.3 or more (86):
- GCH1 (GTP cyclohydrolase 1)
- SERAC1 (serine active site containing 1)
- PRKRA (protein activator of interferon induced protein kinase EIF2AK2)
- THAP1 (THAP domain containing 1)
- ATP1A3 (ATPase Na+/K+ transporting subunit alpha 3)
- TOR1A (torsin family 1 member A)
- TH (tyrosine hydroxylase)
- KMT2B (lysine methyltransferase 2B)
- TUBB4A (tubulin beta 4A class IVa)
- PANK2 (pantothenate kinase 2)
- PRKN (parkin RBR E3 ubiquitin protein ligase)
- CACNA1A (calcium voltage-gated channel subunit alpha1 A)
- ADCY5 (adenylate cyclase 5)
- ARX (aristaless related homeobox)
- SLC2A1 (solute carrier family 2 member 1)
- SLC30A10 (solute carrier family 30 member 10)
- ADAR (adenosine deaminase RNA specific)
- ATP13A2 (ATPase cation transporting 13A2)
- GCDH (glutaryl-CoA dehydrogenase)
- FA2H (fatty acid 2-hydroxylase)
- ATM (ATM serine/threonine kinase)
- SUCLA2 (succinate-CoA ligase ADP-forming subunit beta)
- WDR45 (WD repeat domain 45)
- PINK1 (PTEN induced kinase 1)
- PSEN1 (presenilin 1)
- SLC20A2 (solute carrier family 20 member 2)
- ZNF142 (zinc finger protein 142)
- FBXO7 (F-box protein 7)
- APTX (aprataxin)
- DCAF17 (DDB1 and CUL4 associated factor 17)
- SLC19A3 (solute carrier family 19 member 3)
- C19orf12 (chromosome 19 open reading frame 12)
- ARSA (arylsulfatase A)
- ATP1A2 (ATPase Na+/K+ transporting subunit alpha 2)
- AUH (AU RNA binding methylglutaconyl-CoA hydratase)
- CACNA1E (calcium voltage-gated channel subunit alpha1 E)
- CYP27A1 (cytochrome P450 family 27 subfamily A member 1)
- FOXG1 (forkhead box G1)
- GAMT (guanidinoacetate N-methyltransferase)
- GNAL (G protein subunit alpha L)
- HPRT1 (hypoxanthine phosphoribosyltransferase 1)
- KCNQ2 (potassium voltage-gated channel subfamily Q member 2)
- MAT1A (methionine adenosyltransferase 1A)
- MPV17 (mitochondrial inner membrane protein MPV17)
- PDGFRB (platelet derived growth factor receptor beta)
- PLP1 (proteolipid protein 1)
- PTS (6-pyruvoyltetrahydropterin synthase)
- QDPR (quinoid dihydropteridine reductase)
- PDHX (pyruvate dehydrogenase complex component X)
- RNASEH2A (ribonuclease H2 subunit A)
- NPC2 (NPC intracellular cholesterol transporter 2)
- AFG3L2 (AFG3 like matrix AAA peptidase subunit 2)
- TREX1 (three prime repair exonuclease 1)
- SAMHD1 (SAM and HD domain containing deoxynucleoside triphosphate triphosphohydrolase 1)
- CHMP2B (charged multivesicular body protein 2B)
- TPK1 (thiamin pyrophosphokinase 1)
- MMADHC (metabolism of cobalamin associated D)
- GTPBP2 (GTP binding protein 2)
- FOXRED1 (FAD dependent oxidoreductase domain containing 1)
- MCOLN1 (mucolipin TRP cation channel 1)
- MYORG (myogenesis regulating glycosidase)
- RNASEH2B (ribonuclease H2 subunit B)
- RNASEH2C (ribonuclease H2 subunit C)
- PNPT1 (polyribonucleotide nucleotidyltransferase 1)
- EARS2 (glutamyl-tRNA synthetase 2, mitochondrial)
- SDHAF1 (succinate dehydrogenase complex assembly factor 1)
- ANO3 (anoctamin 3)
- COL6A3 (collagen type VI alpha 3 chain)
- CIZ1 (CDKN1A interacting zinc finger protein 1)
- ACTB (actin beta)
- CP (ceruloplasmin)
- SCP2 (sterol carrier protein 2)
- CHRNA4 (cholinergic receptor nicotinic alpha 4 subunit)
- CYP2D6 (cytochrome P450 family 2 subfamily D member 6 (gene/pseudogene))
- DDC (dopa decarboxylase)
- DLAT (dihydrolipoamide S-acetyltransferase)
- ERCC6 (ERCC excision repair 6, chromatin remodeling factor)
- MR1 (major histocompatibility complex, class I-related)
- PTEN (phosphatase and tensin homolog)
- SUOX (sulfite oxidase)
- AP1S2 (adaptor related protein complex 1 subunit sigma 2)
- FASTKD2 (FASTK mitochondrial RNA regulator 2)
- TREM2 (triggering receptor expressed on myeloid cells 2)
- L2HGDH (L-2-hydroxyglutarate dehydrogenase)
- SLC46A1 (solute carrier family 46 member 1)
- VPS37A (VPS37A subunit of ESCRT-I)

Score 0.1 to 0.3 (278):
ATCAY, ATP2B4, PENK, TAF1, MT-ND6, PLA2G6, TIMM8A, ATXN3, ATXN1, ATXN2, MECP2, TBP, BCAP31, COQ8A, LRRK2, ATP7B, CACNA1B, FTL, GLB1, MT-CO2, MT-ND1, MT-ND3, NDUFA9, PDHA1, SLC6A8,
NKX2-1, SQSTM1, SCO2, SETX, HIBCH, ZC4H2, TBC1D24, SLC39A8, CYP2U1, NDUFAF6, ACOX1, ADH1C, BCS1L, CAMK4, CAMK2B, CHRNA2, COX10, COX15, CSTB, DLD, ECHS1, ECM1, EIF4G1, EPRS1, FXN,
GABRB2, B4GALNT1, GBA1, GLUD2, GM2A, GNAO1, GNB1, GRIK2, GRIN1, GRIN2B, HTT, HNMT, NDST1, IREB2, KCNA1, LRP2, MAPT, MDH2, ALDH6A1, MRE11, MT-ATP6, MT-CO1, MT-CO3, MT-CYB, MT-ND2,
MT-ND4, MT-ND4L, MT-ND5, MT-TF, MT-TH, MT-TK, MT-TL1, MT-TQ, MT-TS1, MT-TS2, MT-TV, MT-TW, MMUT, MYO5A, NDUFA2, COXFA4, NDUFA10, NDUFB8, NDUFS1, NDUFS2, NDUFS3, NDUFV1, NDUFS4, NDUFS8, NDUFV2,
NEUROD2, NPC1, NR4A2, PCCA, PCCB, PDGFB, PIGC, PODXL, PSAP, RARB, RARS1, CLIP1, SARS1, ATXN8OS, SCN2A, SDHA, SDHD, ST3GAL3, SNCA, SPR, CDKL5, STXBP1, SURF1, VAMP1, SYT1,
TBCD, TPI1, TTPA, UBTF, UCHL1, VCP, EZR, YY1, TUSC3, KAT6A, OFD1, PRSS12, CNTNAP1, DEGS1, CASK, CDK13, CRADD, SYNJ1, EIF2B5, SGCE, CACNA1G, AP3D1, PIGQ, AP4M1, RAB11B,
AIMP1, PLAA, MED23, PMPCB, TECR, GABBR2, SNCAIP, DNAJC6, TSFM, WARS2, MICU1, SLC30A9, SLC9A6, AP4B1, KDM5B, POLR3A, AP4S1, MAN1B1, PNKP, PARK7, DHX30, ZNF292, TNIK, RHOBTB2, VPS13A,
MCF2L, DMXL2, SATB2, DNAJC13, WASHC4, AP4E1, PIK3R5, NUP62, FRRS1L, TXN2, NDUFAF3, GIGYF2, BSCL2, CYFIP2, UQCRQ, HTRA2, DCPS, NDUFAF4, UBQLN2, PNPLA8, SLC45A1, NDUFA13, TRAPPC12, CRBN, TACO1,
PIGP, PCDH12, RSRC1, UFM1, LIPT1, UPB1, TSPEAR-AS1, TSPEAR, TMEM106B, TRIT1, VPS13C, CC2D1A, NSUN2, TTC19, LINS1, VPS13D, CWF19L1, ACER3, POLR3B, VPS35, NAXD, VPS11, NDUFA12, FMN2, COQ9,
FERRY3, GJC2, JPH3, AARS2, HACE1, TRAPPC11, IFIH1, IRF2BPL, ARV1, PLEKHG2, MRPS34, TSEN34, NDUFAF5, MBOAT7, CARS2, SLC25A22, FBXO31, UBA5, ZC3H14, DHDDS, STN1, PGAP1, EDC3, CTC1, TSEN2,
LMAN2L, TRIM8, MED25, TRAPPC9, GFM2, NKX6-2, WDR73, NDUFAF2, MARS2, MTFMT, METTL23, DNAJC19, NADK2, TTBK2, B3GALNT2, SIK1, CKAP2L, ACSF3, C9orf72, SLC25A42, UNC80, NDUFS7, NHLRC2, LIPT2, ATXN8,
SNORD118, PET100, NPHP3-ACAD11

Score below 0.1, mostly text-mined (89):
- DST (dystonin)
- DRD2 (dopamine receptor D2)
- HPCA (hippocalcin)
- BDNF (brain derived neurotrophic factor)
- LY6E (lymphocyte antigen 6 family member E)
- NIF3L1 (NGG1 interacting factor 3 like 1)
- PRRT2 (proline rich transmembrane protein 2)
- ANPEP (alanyl aminopeptidase, membrane)
- HSPA8 (heat shock protein family A (Hsp70) member 8)
- SLC6A3 (solute carrier family 6 member 3)
- TRAF3 (TNF receptor associated factor 3)
- TOR1AIP1 (torsin 1A interacting protein 1)
- LRRC7 (leucine rich repeat containing 7)
- ALS2 (alsin Rho guanine nucleotide exchange factor ALS2)
- DPEP1 (dipeptidase 1)
- DYT7 (dystonia 7, torsion (autosomal dominant))
- ATXN7 (ataxin 7)
- SCN8A (sodium voltage-gated channel alpha subunit 8)
- NELFE (negative elongation factor complex member E)
- DNAJC12 (DnaJ heat shock protein family (Hsp40) member C12)
- TPP1 (tripeptidyl peptidase 1)
- DRD1 (dopamine receptor D1)
- GRM5 (glutamate metabotropic receptor 5)
- HLA-DQB1 (major histocompatibility complex, class II, DQ beta 1)
- POLG (DNA polymerase gamma, catalytic subunit)
- ABCB6 (ATP binding cassette subfamily B member 6 (LAN blood group))
- PDE10A (phosphodiesterase 10A)
- ARSG (arylsulfatase G)
- SLC39A14 (solute carrier family 39 member 14)
- PNKD (PNKD metallo-beta-lactamase domain containing)
- TOR1B (torsin family 1 member B)
- COX20 (cytochrome c oxidase assembly factor COX20)
- TOR1AIP2 (torsin 1A interacting protein 2)
- POTEF (POTE ankyrin domain family member F)
- ACY1 (aminoacylase 1)
- APOE (apolipoprotein E)
- CASP3 (caspase 3)
- CRH (corticotropin releasing hormone)
- DBH (dopamine beta-hydroxylase)
- DBT (dihydrolipoamide branched chain transacylase E2)
- DLG3 (discs large MAGUK scaffold protein 3)
- DNTT (DNA nucleotidylexotransferase)
- EEF1A2 (eukaryotic translation elongation factor 1 alpha 2)
- EMD (emerin)
- GAD1 (glutamate decarboxylase 1)
- GCHFR (GTP cyclohydrolase I feedback regulator)
- GDF10 (growth differentiation factor 10)
- GPI (glucose-6-phosphate isomerase)
- GSN (gelsolin)
- HCFC1 (host cell factor C1)
- HLA-B (major histocompatibility complex, class I, B)
- HPD (4-hydroxyphenylpyruvate dioxygenase)
- HSPA4 (heat shock protein family A (Hsp70) member 4)
- HSPA5 (heat shock protein family A (Hsp70) member 5)
- KCND3 (potassium voltage-gated channel subfamily D member 3)
- KCNJ6 (potassium inwardly rectifying channel subfamily J member 6)
- OPRM1 (opioid receptor mu 1)
- PDE2A (phosphodiesterase 2A)
- RBBP6 (RB binding protein 6, ubiquitin ligase)
- SLC18A2 (solute carrier family 18 member A2)
- TFDP1 (transcription factor Dp-1)
- HSP90B2P (heat shock protein 90 beta family member 2, pseudogene)
- RGS9 (regulator of G protein signaling 9)
- ZFYVE9 (zinc finger FYVE-type containing 9)
- POLR1C (RNA polymerase I and III subunit C)
- TUBB3 (tubulin beta 3 class III)
- ARFGEF2 (ARF guanine nucleotide exchange factor 2)
- CAMTA2 (calmodulin binding transcription activator 2)
- SMUG1 (single-strand-selective monofunctional uracil-DNA glycosylase 1)
- PANK1 (pantothenate kinase 1)
- ATAD3A (ATPase family AAA domain containing 3A)
- VAC14 (VAC14 component of PIKFYVE complex)
- ZNF415 (zinc finger protein 415)
- SAR1A (secretion associated Ras related GTPase 1A)
- SLC12A5 (solute carrier family 12 member 5)
- KLHL14 (kelch like family member 14)
- KCNT1 (potassium sodium-activated channel subfamily T member 1)
- SCNM1 (sodium channel modifier 1)
- KCTD17 (potassium channel tetramerization domain containing 17)
- NUBPL (NUBP iron-sulfur cluster assembly factor, mitochondrial)
- GCNA (germ cell nuclear acidic peptidase)
- DYT13 (dystonia 13, torsion)
- NMS (neuromedin S)
- RAB12 (RAB12, member RAS oncogene family)
- TSEN54 (tRNA splicing endonuclease subunit 54)
- DYT15 (dystonia 15, myoclonic)
- COA6 (cytochrome c oxidase assembly factor 6)
- DYT17 (dystonia 17)
- DYT23 (Dystonia 23)
